# cytokine biosynthetic process

Organism: Homo sapiens
Source: miEAA, miRPathDB GO Biological process mature

microRNAs (6):
- hsa-miR-187-3p
- hsa-miR-146b-5p
- hsa-miR-29a-3p
- hsa-miR-487b-3p
- hsa-miR-146a-5p
- hsa-miR-21-5p
